Organism: Mus musculus
Source: miEAA, GO Annotations indirect mature

microRNAs (59):
- mmu-miR-1943-5p
- mmu-miR-759
- mmu-miR-466e-5p
- mmu-miR-706
- mmu-miR-1948-3p
- mmu-miR-3072-3p
- mmu-miR-363-5p
- mmu-miR-466m-3p
- mmu-miR-665-3p
- mmu-miR-875-5p
- mmu-miR-1904
- mmu-miR-184-3p
- mmu-miR-3082-5p
- mmu-miR-3110-5p
- mmu-miR-1195
- mmu-miR-3099-3p
- mmu-miR-568
- mmu-miR-466d-5p
- mmu-miR-297b-3p
- mmu-miR-5135
- mmu-miR-466e-3p
- mmu-miR-1198-5p
- mmu-miR-1199-5p
- mmu-miR-3470a
- mmu-miR-139-5p
- mmu-miR-466c-3p
- mmu-miR-466p-3p
- mmu-miR-466b-3p
- mmu-miR-3064-5p
- mmu-miR-882
- mmu-miR-466o-3p
- mmu-miR-876-5p
- mmu-miR-223-3p
- mmu-miR-511-3p
- mmu-miR-466a-3p
- mmu-miR-466a-5p
- mmu-miR-709
- mmu-miR-5125
- mmu-miR-544-3p
- mmu-miR-185-5p
- mmu-miR-3084-3p
- mmu-miR-466n-5p
- mmu-miR-3076-5p
- mmu-miR-466i-5p
- mmu-miR-883a-5p
- mmu-miR-298-5p
- mmu-miR-3089-5p
- mmu-miR-3473a
- mmu-miR-466k
- mmu-miR-15a-5p
- mmu-miR-466d-3p
- mmu-miR-3087-3p
- mmu-miR-1187
- mmu-miR-466l-5p
- mmu-miR-804
- mmu-miR-466p-5p
- mmu-miR-1b-5p
- mmu-miR-467g
- mmu-miR-3085-3p

microRNA set: positive regulation of non-motile cilium assembly (GO:1902857)
